Organism: Caenorhabditis elegans
Source: Alliance of Genome Resources disease annotations
Evidence codes: IEA electronic annotation

Associated genes (3):
- unc-29 (Acetylcholine receptor subunit beta-type unc-29): implicated via orthology, IEA based on Chrnb2 (Mmu)
- unc-38 (Acetylcholine receptor subunit alpha-type unc-38): implicated via orthology, IEA based on CHRNB2 (Hsa), Chrnb2 (Mmu)
- unc-63 (Acetylcholine receptor subunit alpha-type unc-63): implicated via orthology, IEA based on CHRNB2 (Hsa), Chrnb2 (Mmu)

Disease: autosomal dominant nocturnal frontal lobe epilepsy 3
An autosomal dominant nocturnal frontal lobe epilepsy that has material basis in heterozygous mutation in the CHRNB2 gene on chromosome 1q21.
Identifier: DOID:0060684
Synonyms: ENFL3; EPILEPSY, NOCTURNAL FRONTAL LOBE, TYPE 3; nocturnal frontal lobe epilepsy 3
Parent terms: is a autosomal dominant nocturnal frontal lobe epilepsy
